Organism: Rattus norvegicus
Source: Alliance of Genome Resources disease annotations
Evidence codes: IEA electronic annotation

Associated genes (2):
- Ppargc1a (PPARG coactivator 1 alpha): implicated via orthology, IEA based on PPARGC1A (Hsa)
- Creb1 (cAMP responsive element binding protein 1): implicated via orthology, IEA based on CREB1 (Hsa)

Disease: malignant fibrous histiocytoma
The most commonly diagnosed soft tissue sarcoma. It is a neoplasm with a fibrohistiocytic appearance found chiefly in later adult life, with peak incidence in the 7th decade.
Identifier: DOID:1907
Synonyms: Fibroxanthosarcoma; malignant fibrohistiocytic tumor; malignant fibrohistiocytic tumors; malignant fibrous histiocytomas; malignant fibroxanthoma; MFH
Parent terms: is a sarcoma; is a histiocytoma; is a undifferentiated sarcoma
